Tubular aggregate myopathy
Homo sapiens, Orphanet rare diseases and associated genes

A rare congenital myopathy characterized ultrastructurally by the presence of tubular aggregates in the subsarcolemmal region of the muscle fiber. It most commonly presents with slowly progressive proximal muscle weakness predominantly of the lower limbs, periodic paralysis, post-exertion muscle cramps, and muscular pain. Ocular anomalies like ophthalmoplegia or pupillary abnormalities may be associated. The intensity of the symptoms is variable, cases with normal muscle strength but myalgia or fatigue, as well as clinically asymptomatic cases have been described.

Identifier: ORPHA:2593
Parent terms: is a Congenital myopathy

Associated genes (3):
- STIM1 (stromal interaction molecule 1): disease-causing germline mutation(s) (gain of function), PMID:23332920
- CASQ1 (calsequestrin 1): disease-causing germline mutation(s), PMID:28895244 PMID:29039140
- ORAI1 (ORAI calcium release-activated calcium modulator 1): disease-causing germline mutation(s) (gain of function), PMID:24591628
